Organism: Homo sapiens
Source: Harmonizome dataset CCLE Cell Line Gene CNV Profiles
Set type: cell line
Association: gene-cell line associations by copy number variation of gene across cell lines
Measurement: copy number variation by microarray

High copy number (946):
MIR4783 ERCC3 WDR33 MYO7B DUSP22 SAP130 HS6ST1 PDX1 POLR2D LIMS2 PROC IWS1 RAB6C FBXO45 RAB6C-AS1 UGGT1 ATP5F1EP2 CDX2 LOC389033 CYP27C1 AMMECR1L SFT2D3 GYPC MAP3K2 GPR17
LRATD2 LOC390705 AKR1D1 CYLD NOD2 SNX20 NKD1 BORA DIS3 MZT1 PIBF1 PTPN18 IMP4 VMA22 FAR2P2 SMPD4 MZT2B TUBA3E PCAT1 ASTN2 MIR1205 CASC8 MIR1204 POU5F1B PVT1
SEC22B KLF5 ITGA5 TARS2 FALEC ZNF385A RPRD2 ECM1 CTSS GOLPH3L MCL1 ENSA ADAMTSL4 MIR4257 CTSK HORMAD1 FAR2P1 LINC00920 CDH5 BEAN1 TK2 DYNC1LI2 OSTC ETNPPL RPL34
AAK1 CMTM2 CMTM3 CKLF-CMTM1 CKLF CMTM1 CMTM4 SMAD4 MIR4267 SDHAP1 OR11H12 MIR548W RPL34-DT MYC MTLN LOC100507334 MALL NPHP1 PRPF3 CIART C1orf54 APH1A CA14 PPFIBP1 FGF12
MRPS21 SCLT1 TCTN2 SF3B4 MTMR11 SPATA17 SFSWAP FCGR1A H3C13 H2BC20P KLF12 CYP1B1 NUDT4 ATL2 CDKL4 CDC42EP3 IRX5 CRNDE CYP1B1-AS1 LOC100288911 LOC642426 OTUD7B LOC283922 PDPR MMP17
SHOX MMP2 IRX6 LRPPRC MIR548AD LINC01121 PREPL PPM1B SLC3A1 SIX3 SIX2 LOC728819 ABCG5 DYNC2LI1 PLEKHH2 PUS1 MAP4K3 LRCOL1 DDX51 NOC4L P2RX2 SRBD1 HNRNPLL GEMIN6 PGAM5
MORN2 DHX57 LOC375196 ARHGEF33 SOS1 PXMP2 POLE SULT6B1 CEBPZ CEBPZOS GPATCH11 STRN FEZ2 HEATR5B EIF2AK2 VIT STON1 FBXO11 FOXN2 PPP1R21 ERLEC1 CHAC2 LHCGR ANKLE2 MSH6
H2AC20 H2AC21 H2BC21 TPTE MYADML CAPNS2 LPCAT2 LOC388942 LINC02898 ANP32E PLEKHO1 TMEM247 RHOQ CRIPT ATP6V1E2 PIGF CALM2 LINC01119 LINC01118 MCFD2 TTC7A ABCG8 KCNG3 MLXIP LOC728730
LOC100130238 SNORA49 ULK1 EP400P1 EP400 GALNT9 PCA3 SLC8A1 PRUNE2 PRKD3 NDUFAF7 QPCT MIR3682 PSME4 GPR75 TMEM178A THUMPD2 STPG4 CRIM1 LOC401134 VRK2 GPR75-ASB3 CHFR ASB3 GOLGA3
ZMYM5 CASC16 GTF2A1L STON1-GTF2A1L SV2A BOLA1 FSHR TSLIG3A CES1P2 SLC6A2 PKDCC VPS45 CAMKMT PRKCE EPAS1 MIR559 EPCAM KCNK12 MSH2 SOCS5 DIABLO B3GNT4 IL31 VPS33A LRRC43
POTEG PPP4R3B CFAP36 SLC8A1-AS1 SALL1 KCNMB2 PML TOX3 CDH8 RPS27A MTIF2 PRORSD1P CLHC1 CNTNAP5 ZNF10 NUDT15 SUCLA2 ITM2B RB1-DT RASGRP3 HAAO MTA3 OXER1 GNAO1-AS1 LOC283856
RMDN2 EML4 MIR217 MIR216A EFEMP1 FBRSL1 SIAH3 CBY2 ERICH6B LINC00563 LCP1 RUBCNL RNU6-66P CPB2-AS1 CPB2 SNORA31 TPT1 KCTD4 SLC25A30 LINC00330 CCDC85A COG3 TPT1-AS1 CDH11 FANCL
POTEM ZC3H13 PNPT1 ZNF268 GTF2F2 HTR2A CCDC74B MED15P9 TSPYL6 EML6 ESD COX7A2L ZNF605 YTHDC1 MIR3935 MIR5006 MTRF1 NAA16 OR7E37P RGCC VWA8-AS1 KBTBD7 VWA8 AKAP11 TNFSF11
MED4 MED4-AS1 KBTBD6 LINC01122 LINC00919 LINC02911 ZNF140 CPNE2 CETP HERPUD1 SLC12A3 NLRC5 LINC00462 RCBTB2 RPL23AP32 CCDC102A COQ9 DOK4 POLR2C CCL17 CIAPIN1 CX3CL1 CCL22 MIR216B FAM216B
LINC00922 LACC1 CCDC122 NRAD1 SMIM2-IT1 GPALPP1 NUFIP1 TSC22D1-AS1 CYSLTR2 CNEP1R1 HEATR3 ADGRG5 CES5A KIFC3 CIMIP6 ZNF26 SERP2 TSC22D1 MT1H MT1IP MT1G MT1F MT1X MT1B CNTNAP3B
MT3 MT4 MT2A MT1L MT1A MT1DP NUDT21 BBS2 OGFOD1 MT1M MT1E MT1JP AMFR LINC00366 MIR138-2 DGKH NUP93 ENOX1 CLIP1 LPAR6 PSME3IP1 TRPC4 POSTN RSPRY1 ARL2BP
NHLRC3 CBLN1 C16orf78 LINC00547 CHD9 LINC00571 UFM1 KATNB1 LHFPL6 DRC7 MIR4305 COG6 SPMIP8 CFAP20 CFAP263 ZNF319 USB1 MMP15 CNGB1 ADGRG3 ADGRG1 NDRG4 SETD6 GINS3 SNORA50A
SNORA46 GNAO1 SLC38A7 GOT2 APOOP5 PROSER1 STOML3 FREM2 LINC00548 LINC00332 PLLP CISD2 UBE2D3 TENT4B PRSS54 CSNK2A2 DDIT4L EMCN PLAC8 COPS4 ZNF84 CNOT1 ADCY7 BRD7 H2AZ1
LOC256880 MCEE LTBP1 EPSTI1 BDH2 ZNF423 SLC9B1 SLC9B2 POTEF NFKB1 EXOSC8 ALG5 CSNK1A1L SUPT20H DNAJB14 LAMTOR3 DAPP1 HPSE COQ2 GPAT3 MTTP TRMT10A CLDN5 CDC45 SEC31A
THAP9-AS1 SCD5 MIR575 LINC00575 LIN54 UGT2B15 THAP9 BIN1 SLC46A3 AXIN2 RFXAP RB1 CENPE HNRNPDL ENOPH1 HNRNPD ZFP36L2 LINC01126 PPP3CA-DT MIR3680-1 MIR3680-2 LINC01216 ADH7 C4orf17 MRPS18C
HELQ ABRAXAS1 TMEM150C MIR3691 PPP1R3G RPP40 ADH1C ADH1B ADH1A PCNAP1 ADH6 LYRM4 TACR3 CCNA1 SERTM1 AIMP1 GIMD1 POMP SLC7A1 DMP1 DSPP MTUS2-AS1 SMAD9 MAB21L1 NRN1
F13A1 MUC4 ANKRD26P1 PPP3CA BMP3 PRKG2 MANBA NKX6-1 ECI2 MICU2 ZDHHC20 SKA3 SAP18 PRP4K FAM217A MRPL57 FAM50B SLC39A8 TEX56P ARHGEF38-IT1 AMER2 PPA2 LINC00457 MIPEPP3 CXXC4
ADH5 MEDAG ADH4 TEX26-AS1 SOHLH2 SPART-AS1 LINC00398 GSTCD SPART DCLK1 DKK2 UBL3 MIR5705 ZAR1L LINC01088 LINC00424 N4BP2L1 IBSP N4BP2L2-IT2 MICOS10P1 CCDC70 TBCK N4BP2L2 MIR4703 SSR1
SNRNP48 RNU6-67P DSP TMEM272 DHRS12 WDFY2 PAN3-AS1 PAN3 NBEA URAD FLT1 CDYL DPP10 SACS SGCG FGF9 ARHGEF38 TET2 FGF5 CAB39L C1QTNF9 SETDB2 MLNR CDADC1 C4orf36
SHISA2 PABPC3 RNF6 ATP12A CDK8 EBPL KPNA3 SPATA13-AS1 MIR2276 SPATA13 RCBTB1 RFC3 INTS12 TPTE2P1 RNU6-64P SPTBN1 FNDC3A THADA PHF11 HSPH1 CDS1 PAPSS1 LATS2 MIR4451 ARL11
EIF4E LOC100507053 LINC00558 MIR3684 ST13P4 METAP1 LOC100506746 CNMD SUGT1 OLFM4 MIR1297 NPNT HSD17B13 LINC00544 LINC00297 BRCA2 DLEU7 DLEU7-AS1 LINC00327 BASP1P1 RNASEH2B-AS1 KATNAL1 XPO4 SMARCAD1 PDS5B
BMP6 TNFRSF19 SPARCL1 NUDT9 HSD17B11 LINC00426 MIR5007 CTAGE10P RNU6-78P C1QTNF9B PCOTH RXFP2 SCARNA27 EEF1E1 PXDC1 NAA11 GK2 MIPEP SGMS2 CPAP WDFY3-AS2 TXNDC5 EEF1E1-BLOC1S5 BLOC1S5 PIP5K1P1
HMGB1 USPL1 PDHA2 VPS36 CKAP2 BLOC1S5-TXNDC5 HPGDS THSD1 PARP4 KL LINC00423 MTMR6 STARD13-AS RNU6-76P PRDM8 MIR759 PCDH8 MTUS2 KLHL8 WASF3 HSP90AB3P GPR12 LINC00989 MIR3613 DLEU1
KCNRG TRIM13 HNRNPA1L2 FAM124A EEF1AKMT1 MIR4499 SERPINE3 MIR5693 RREB1 MIR16-1 MIR15A PAQR3 LRRTM4 PCAT4 ATOH1 NUP58 PTPN13 RNF17 UTP14C ALG11 RNF150 LEF1-AS1 CYP2U1 HADH RASL11A
SNORA27 RPL21 SNORD102 TPTE2P6 FLT3 ALOX5AP ABCG2 ANXA3 STPG2 WDFY3 PKD2 SPP1 CCDC169 CCDC169-SOHLH2 RAP1GDS1 RNASEH2B LY86-AS1 ATP7B SLC10A6 INTS6 LINC01094 RIOK1 SOX14 LINC00550 MRPS31P5
A4GNT IL20RB HERC5 PIGY PYURF HERC6 BANK1 PPM1K MEPE LY86 GJB6 ATXN8OS USP12 IL17D GUCY1B2 IFT88 NRXN1 FOXL2 FOXL2NB NME9 OR51A4 MORC4 RNU6-71P PRR23B TEX26
PRR23C PRR23A DLEU2 CRYL1 PDLIM5 TSPAN5 PCDH9-AS2 CFAP299 SLC35G2 NCK1 PCDH9-AS3 GJA3 GJB2 AFF1 MIR548G BMP2K DBR1 LEF1 CLDN18 ARMC8 GTF3A MTIF3 NEK3 NEK5 PCDH20
LNX2 GSX1 POLR1D DZIP1L PISRT1 CEP112 LRCH1 MRAS LINC00348 BPESC1 DIAPH3-AS1 DIAPH3-AS2 UBXN7 RNF168 SMCO1 DIAPH3 WDR53 FRAS1 ANTXR2 PCDH17 GNRHR UBA6-DT FAM13A-AS1 STAP1 STARD13
NMNAT3 TDRD3 GPRIN3 MIR3169 CENPC TIGD2 NAP1L5 HERC3 ACYP2 RBP1 RBP2 SLC15A5 ESYT3 FAIM CEP70 TMPRSS11D MRPL1 SOWAHB ITPR2 CCNI RASGEF1B SEPTIN11 B3GLCT UBA6 KLHL1
PRR20A PRR20E PRR20C PRR20B PRR20D FAM13A RNU6-52P TUBA3C ATP8A2 PXYLP1 SLC25A36 MRPS22 COPB2 TRIM42 CXCL13 PIK3CB LINC00421 ANKRD26P3 STBD1 CCNG2 CNOT6L LINC00442 BMPR1B TMPRSS11A TMPRSS11B
FTLP10 TMPRSS11BNL MIR4450 TMPRSS11GP ZMYM2 TTC39C TRIM64 NBPF14 SPSB4 PSPC1 ANKRD20A9P UNC5C NBPF15 CAGE1 ART3 NUP54 XRN1 MPHOSPH8 SLITRK1 SCARB2 RNU6-69P EPHA5-AS1 FAM47E-STBD1 FAM47E FRY
CXCL10 CXCL11 RCHY1 THAP6 TRPC1 SULT1E1 CSN2 CSN1S1 G3BP2 SNCA-AS1 USO1 LOC100507389 PAQR9 SNCA RUFY3 RNF7 GRK7 ZBTB38 ATP1B3 HTN3 STATH HTN1 CSN1S2AP SMR3B SLITRK6
CXCL9 ODAPH CDKL2 DACH1 CCDC158 RASA2 ODF4 GK5 TPTE2 EPHA5 DIPK2A PLS1 LOC100289361 SHROOM3 U2SURP CHST2 SULT1B1 UGT2A1 UGT2A2 CSN1S2BP PRR27

Low copy number (188):
SPOCK1, GHRHR, TRPM1, LRRN2, AGAP3, ZNF221, ZNF222, ZNF155, IRGC, ZNF230, SMG9, KCNN4, SOD1, SCAF4, LOC100131047, DNAH8, RAB39A, LY96, CLVS1, GFPT2, INPP4B, LOC100505715, ZNF45, ZNF223, ZNF404,
ZNF283, LYPD5, MIS18A, LINC00159, TCP10L, EVA1C, URB1-DT, SNORA80A, LINC00189, KRTAP19-8, GRIK1-AS1, MACF1, NUBPL, CNTNAP2, KRTAP7-1, KRTAP21-3, KRTAP21-2, KRTAP21-1, KRTAP11-1, KRTAP20-4, KRTAP6-2, KRTAP20-1, KRTAP6-3, KRTAP6-1, KRTAP22-2,
KRTAP22-1, KRTAP20-2, KRTAP20-3, BPIFC, USP16, CCT8, MAP3K7CL, LTN1, RWDD2B, KRTAP8-1, URB1, MRAP, BACH1, KRTAP13-3, KRTAP15-1, KRTAP13-4, KRTAP13-1, KRTAP27-1, KRTAP13-2, KRTAP23-1, MIR4327, KRTAP26-1, CLDN17, KRTAP24-1, KRTAP25-1,
CLDN8, LINC00307, KRTAP19-7, KRTAP19-1, KRTAP19-2, KRTAP19-5, KRTAP19-3, KRTAP19-4, KRTAP19-6, LINC00113, LINC00314, RTN4, ASIC5, TDO2, GUCY1B1, LINC00515, MIR155, MRPL39, LINC00158, GABPA, ATP5PF, ADAMTS5, MIR4759, ADAMTS1, HEMK2,
HUNK, FHOD3, CHODL, TRIP13, LINC00161, MIR548F4, KCNQ5, DPF3, BCL11B, BMERB1, CYYR1, MIR155HG, JAM2, BCR, RPS6KA5, LINC00308, LOC339622, APP, CCDC141, D21S2088E, PDIA3, CATSPER2P1, MCC, PRKN, DYTN,
CACNA2D4, TCF12, ABCA13, MLIP, TSPEAR, CDKAL1, PKD1P1, CAMTA1, LINC00317, CTNNA2, ZNF705G, ZFP3, ADCY5, POTED, GRIK1-AS2, ZNF737, SETMAR, IGSF9B, SUMF1, LINC01512, MIR3156-3, ST8SIA6, TIAM1, LOC100134317, LINC00320,
LINC00665, GRIK1, NOMO3, GMEB2, OR51B5, GBP3, CATSPER2, FHIT, BTG3, LINC03147, C21orf91-OT1, ANKRD20A11P, ZNF826P, STRC, TMPRSS15, C21orf91, HSPA13, MIRLET7C, MIR99A, MIR125B2, LOC388813, SAMSN1-AS1, CXADR, LINC01549, CKMT1A,
EXD3, RBM11, ARHGAP22, SAMSN1, ABCC13, PRPS2, BRD9, PCSK6, NRIP1, MARCHF8, TBC1D3H, LIPI, ITPR1

Gene set: COLO320
Human colorectal cancer cell line. (BRENDA Tissue and Enzyme Source Ontology, BTO_0002047)
